Organism: Homo sapiens
Source: DisGeNET, all sources
Class: Disease or Syndrome

Score 0.3 or more (1):
- TP63 (tumor protein p63)

Score below 0.1, mostly text-mined (5):
RPE65, UVRAG, CKAP4, EEC1, DHRS3

Disease: ADULT SYNDROME
UMLS: C1863204
